Gene list: prednisolone
Species: Homo sapiens
Database: Harmonizome dataset GeneRIF Biological Term Annotations
Description: A glucocorticoid that is prednisone in which the oxo group at position 11 has been reduced to the corresponding beta-hydroxy group. It is a drug metabolite of prednisone. (Chemical Entities of Biological Interest Ontology, CHEBI_8378)
Set type: biological term
Association: gene-biological term associations from literature-supported statements describing functions of genes
Measurement: association by literature curation

Genes (23):
- ABCB1 (ATP binding cassette subfamily B member 1)
- ANXA2 (annexin A2)
- BCL2 (BCL2 apoptosis regulator)
- BCL6 (BCL6 transcription repressor)
- CCL2 (C-C motif chemokine ligand 2)
- CST3 (cystatin C)
- CYP3A5 (cytochrome P450 family 3 subfamily A member 5)
- GAD2 (glutamate decarboxylase 2)
- IFNB1 (interferon beta 1)
- IRF4 (interferon regulatory factor 4)
- JAK2 (Janus kinase 2)
- KMT2A (lysine methyltransferase 2A)
- MCL1 (MCL1 apoptosis regulator, BCL2 family member)
- MKI67 (marker of proliferation Ki-67)
- MME (membrane metalloendopeptidase)
- MMP3 (matrix metallopeptidase 3)
- MMP9 (matrix metallopeptidase 9)
- NR1I2 (nuclear receptor subfamily 1 group I member 2)
- NR3C1 (nuclear receptor subfamily 3 group C member 1)
- PKM (pyruvate kinase M1/2)
- PTX3 (pentraxin 3)
- SMARCA4 (SWI/SNF related BAF chromatin remodeling complex subunit ATPase 4)
- SMARCB1 (SWI/SNF related BAF chromatin remodeling complex subunit B1)
